GO term: Shu complex
Species: Rattus norvegicus
Database: Gene Ontology annotations
Description: A protein complex involved in error-free DNA post-replication repair (PRR). In Saccharomyces cerevisiae the complex contains Csm2p, Psy3p, Shu1p, and Shu2p.
Identifier: GO:0097196
Parent terms: is a protein-containing complex
Aspect: cellular component
Evidence codes: IBA biological aspect of ancestor; ISO sequence orthology

Genes annotated directly (3):
- Spidr (scaffold protein involved in DNA repair): part of, ISO
- Swsap1 (SWIM-type zinc finger 7 associated protein 1): part of, ISO
- Zswim7 (zinc finger, SWIM-type containing 7): part of, IBA; ISO
